Organism: Candida parapsilosis CDC317
Source: Gene Ontology annotations
Aspect: biological process
Evidence codes: IEA electronic annotation

Genes annotated directly (1):
- CPAR2_211870 (AMP deaminase): acts upstream of or within, IEA

GO term: IMP salvage
Any process which produces inosine monophosphate from derivatives of it, without de novo synthesis.
Identifier: GO:0032264
Parent terms: is a IMP biosynthetic process; is a purine ribonucleotide salvage
